Organism: Mus musculus
Source: MSigDB 2026.2.Mm, Reactome pathways

Members (14):
Ceacam1, Col2a1, Col3a1, Col4a1, Col4a2, Col4a5, Col4a6, Col5a1, Col5a2, Col5a3, Col7a1, Fn1, Itga5, Itgb1

Gene set: REACTOME_FIBRONECTIN_MATRIX_FORMATION
Fibronectin matrix formation
Exact source: R-MMU-1566977
